Organism: Homo sapiens
Source: Enrichr library PFOCR Pathways 2023
Set type: genes read from a pathway figure of a published paper
Resource: https://pfocr.wikipathways.org/

Genes (10):
- ATG16L1 (autophagy related 16 like 1)
- CARD9 (caspase recruitment domain family member 9)
- IRF7 (interferon regulatory factor 7)
- NLRP1 (NLR family pyrin domain containing 1)
- NLRP12 (NLR family pyrin domain containing 12)
- NLRP1B
- NLRP3 (NLR family pyrin domain containing 3)
- NOD2 (nucleotide binding oligomerization domain containing 2)
- RIPK2 (receptor interacting serine/threonine kinase 2)
- TRAF6 (TNF receptor associated factor 6)

Set: PMC7794044 F4
Study: PMC7794044
